Organism: Homo sapiens
Source: ChEA3, ARCHS4 co-expression library
Content: the 300 genes whose expression follows the factor's most closely across public RNA-seq samples

Co-expressed genes (300):
OPTC, NT5DC4, EBLN2, OR2M4, LENG8, ARHGEF1, HSF4, MLLT6, UNGP3, OR4A40P, GDPD4, TMEM259, ACADVL, TYK2, EML3, CLASRP, LMF2, TRIM74, IQCF2, TRABD, PKN1, SUN2, TMC8, TMC6, FAM193B,
ZAP70, SF1, GIGYF1, ARAF, LIMD2, EIF5AP3, FASTK, SNRNP70, ARHGAP4, ANKZF1, PILRB, ARHGAP45, MED15, TCP11X1, TLE5, RAD23A, MIB2, RGL2, ANAPC2, DCAF15, WDTC1, TUBGCP6, RNF167, GRK2, AP1G2,
WASH2P, PARVG, SIPA1, MAN2C1, RASGRP2, DCAF8, PPP6R1, SKIC2, DNM2, CDK5RAP3, SLC75A1, WDR6, SGSM3, PARP10, TEPSIN, PFKL, RHOT2, GSDMD, RASAL3, LRCH4, WASH7P, NPEPL1, RAB11B, HSF1, ZNF276,
ZMIZ2, DPP7, DENND4B, TBC1D10C, RNF166, INO80E, TNFRSF14, CSK, IDH2, AKAP8L, CXXC1, ABCA7, MED16, COQ8A, WASH3P, SRRM2, CD37, ACAP1, RXRB, ARRDC2, ENGASE, XAB2, ARHGAP9, NUP210, PPP1R12C,
FLOT2, DYRK1B, NOP53, CYTH1, CIC, CCDC69, PACS1, HLA-E, TPCN1, INPPL1, CPSF1, CCNL2, ATP13A1, WASH6P, FBRS, STAT6, TNK2, EWSR1, CARMIL2, MAN2A2, CUL9, SGSM2, TMEM63A, NDOR1, PBXIP1,
IKZF1, CMTR1, LPAR2, ESS2, MAF1, RAC2, MAN1B1, EHBP1L1, ZNF865, TP53I13, KMT2B, MZF1, MAU2, MYO15B, ARHGAP30, SYVN1, FMNL1, CAMTA2, FGD3, GSTK1, GPSM3, SYMPK, CSNK1G2, REXO1, IL16,
USP20, MAPK8IP3, ARL6IP4, AKNA, SCYL1, ZC3H3, CRTC2, TAFAZZIN, PGGHG, CALCOCO1, PHF1, TAF1C, RRP7BP, ATP2A3, HDAC10, STK38, SF3A2, RCSD1, CCDC88B, UNC13D, TMEM94, TSC22D4, RAVER1, TMEM109, CHMP7,
UBA7, CIRBP, NBEAL2, ARHGAP27, CLCN7, MYO18A, ACO2, DENND1C, USP19, MACROD1, SUGP1, DGKZ, HLA-A, TXNIP, BAG6, JUNB, PNPLA6, PPP6R2, ULK3, MFNG, FAAP100, JMJD7-PLA2G4B, EVL, VPS51, NUCB1,
RIN3, ZXDA, STAT5B, SHKBP1, PER1, WASHC1, ACIN1, HDAC5, INPP5D, ITGAL, KAT2A, INTS11, AUP1, TFEB, MYO1G, SMG5, LARP1BP3, FLII, NDUFV1, PYGO2, CPSF7, ZNF862, MINK1, PCED1A, NR1H2,
SBF1, KCNAB2, RASA3, FAM53B, MICAL1, FAM78A, P4HTM, PTOV1, LRRC14, ARAP1, SLC2A4RG, TBC1D9B, GGA3, RNF220, OGFR, SLC38A10, ARFGAP1, PKD1P1, HCLS1, SHARPIN, MOGS, SRRT, CORO1A, HGS, NEURL4,
KLF2, KEAP1, RAPGEF1, OGDH, LSP1, FBXW5, SHISA5, STIM1, GAK, CTDSP1, TRIM60P11Y, DEF6, RALY, FXNP2, PRKACA, PITPNM1, RNF126, PRRC2A, PCDH19, CPT1B, SPSB3, TCIRG1, PRR14, INTS1, SLC35E2B,
ARRDC1, SRPRA, FHL3, GTPBP6, LDB1, GMIP, SAP25, SH3GLB2, ZSWIM8, CORO7, RNF44, DHX38, EXOC7, BTBD2, MED25, BTN3A1, MAP3K11, SCAP, ASB2, EIF1AX, MYO9B, IRF9, SIGIRR, YPEL3, ANKRD23

Transcription factor: ZNF76 (zinc finger protein 76)
